Disease: hereditary spastic paraplegia 46
Species: Xenopus laevis
Database: Alliance of Genome Resources disease annotations
Description: A hereditary spastic paraplegia that has material basis in mutation in the GBA2 gene on chromosome 9p.
Identifier: DOID:0110798
Synonyms: autosomal recessive spastic paraplegia 46; autosomal recessive spastic paraplegia type 46; GBA2-RELATED CONDITION; SPG46
Parent terms: is a autosomal recessive disease; is a hereditary spastic paraplegia
Evidence codes: IEA electronic annotation

Associated genes (1):
- gba2.S (glucosidase, beta (bile acid) 2 S homeolog): implicated via orthology, IEA based on GBA2 (Hsa)
